# Cone cell, Retina

Organism: Mus musculus
Source: CellMarker 2.0
Tissue: Retina
Condition: normal

Marker genes (1):
- Opn1mw (opsin 1 (cone pigments), medium-wave-sensitive (color blindness, deutan)): experiment (PMID 30886411)

Cell Ontology: CL:0000573
Papers: Scalable analysis of cell-type composition from single-cell transcriptomics using deep recurrent learning. Nature methods 2019 (PMID 30886411)
